Organism: Sus scrofa
Source: Gene Ontology annotations
Aspect: molecular function
Evidence codes: IEA electronic annotation; ISS sequence or structural similarity

Genes annotated directly (1):
- ABHD5 (abhydrolase domain containing 5, lysophosphatidic acid acyltransferase): enables, IEA; ISS

Genes annotated directly: enables, IEA (8):
AGPAT3, AGPAT1, PNPLA3, AGPAT2, LPCAT2, AGPAT4, GPAT3, LCLAT1

GO term: 1-acylglycerol-3-phosphate O-acyltransferase activity
Catalysis of the reaction: acyl-CoA + 1-acyl-sn-glycerol-3-phosphate = CoA + 1,2-diacyl-sn-glycerol-3-phosphate.
Identifier: GO:0003841
Synonyms: 1-acyl-sn-glycerol-3-phosphate acyltransferase activity; lysophosphatidate acyltransferase activity
Parent terms: is a acylglycerol O-acyltransferase activity; is a lysophosphatidic acid acyltransferase activity
